# negative regulation of mitotic cell cycle

Organism: Homo sapiens
Source: Harmonizome dataset GO Biological Process Annotations 2023
Set type: biological process
Association: gene-biological process associations from curated gene annotations
Measurement: association by literature curation

Any process that stops, prevents or reduces the rate or extent of progression through the mitotic cell cycle. (Gene Ontology, GO_0045930)

Genes (35):
ANGEL2 AURKAIP1 BCL6 BMP4 BMP7 BRINP3 BTG1 BTG2 BTG3 BTG4 CDKN1B CDKN1C CHEK1 CHFR CTNNB1 FOXC1 FZD3 GAS1 HECA IL10 MAD2L1 NABP1 NABP2 NHERF1 NME6
PTPN3 RFPL1 RGCC SCRIB TOM1L1 TOM1L2 TRIM35 ZFP36L1 ZFP36L2 ZWINT

Link: http://amigo.geneontology.org/amigo/term/GO_0045930
